complement activation, classical pathway
Gallus gallus, Gene Ontology annotations

Any process involved in the activation of any of the steps of the classical pathway of the complement cascade which allows for the direct killing of microbes, the disposal of immune complexes, and the regulation of other immune processes.

Identifier: GO:0006958
Synonyms: complement cascade, classical pathway
Parent terms: is a complement activation; part of humoral immune response mediated by circulating immunoglobulin
Aspect: biological process
Evidence codes: IBA biological aspect of ancestor; IEA electronic annotation

Genes annotated directly (5):
- A0A8V0XEJ0: involved in, IBA
- A0A8V0XEJ5: involved in, IBA
- C1QA (complement C1q A chain): involved in, IBA; IEA
- C1S (complement C1s): involved in, IEA
- P01875: involved in, IBA
